Organism: Rattus norvegicus
Source: Rat Genome Database disease ontology annotations
Further genes annotated only to more specific terms: 339
Evidence codes: IAGP association of genotype and phenotype; IDA direct assay; IEP expression pattern; IMP mutant phenotype; ISO sequence orthology

Genes annotated directly (39):
- Nrg1 (neuregulin 1): ISO PMID:30931926
- Ptch1 (patched 1): treatment, ISO PMID:15128833
- Myc (MYC proto-oncogene, bHLH transcription factor): treatment, ISO PMID:22076651
- Klk6 (kallikrein related-peptidase 6): ISO PMID:12023317
- Mbp<md>: IAGP PMID:10212300
- Igf1 (insulin-like growth factor 1): ISO from CTD PMID:9452187
- Qki (QKI, KH domain containing RNA binding): ISO from CTD PMID:16245024
- Hdac1 (histone deacetylase 1): ISO PMID:20037577
- Ccr2 (C-C motif chemokine receptor 2): IEP PMID:18076762
- Tp53 (tumor protein p53): ISO from CTD PMID:18550754
- Tslp (thymic stromal lymphopoietin): IEP PMID:24668732
- Mrs2 (magnesium transporter MRS2): IAGP PMID:21253565
- Ppp1r15a (protein phosphatase 1, regulatory subunit 15A): severity, ISO PMID:18818381
- Cd80 (Cd80 molecule): ISO PMID:21310664
- Mrs2<dmyKyo>: IAGP PMID:21253565
- Fgf2 (fibroblast growth factor 2): ISO PMID:11020217
- Klrk1 (killer cell lectin like receptor K1): ISO PMID:18160433
- Fgfr3 (fibroblast growth factor receptor 3): ISO PMID:11020217
- Tubb4a (tubulin, beta 4A class IVa): IAGP PMID:28393430
- Kcnj10 (potassium inwardly-rectifying channel, subfamily J, member 10): ISO PMID:24070676
- Mbp (myelin basic protein): IAGP PMID:10212300; ISO from CTD PMID:2580064
- Tnf (tumor necrosis factor): treatment, ISO PMID:7479982
- Cspg4 (chondroitin sulfate proteoglycan 4): ISO PMID:22078261
- Mapk1 (mitogen activated protein kinase 1): ISO PMID:27596241
- Nkx2-2 (NK2 homeobox 2): IEP PMID:15048854
- S100b (S100 calcium binding protein B): IDA PMID:21885671
- Shh (sonic hedgehog signaling molecule): treatment, ISO PMID:15128833
- Prrx1 (paired related homeobox 1): ISO from CTD PMID:30566868
- Fgfr1 (Fibroblast growth factor receptor 1): ISO PMID:11020217
- Nefl (neurofilament light chain): disease progression, ISO PMID:31383792
- Scd2 (stearoyl-Coenzyme A desaturase 2): ISO PMID:9751207
- Mog (myelin oligodendrocyte glycoprotein): ISO from CTD PMID:23360710
- Entpd1 (ectonucleoside triphosphate diphosphohydrolase 1): IEP PMID:17239402
- Sirt1 (sirtuin 1): ISO from CTD PMID:23547115
- Ptgs2 (prostaglandin-endoperoxide synthase 2): ISO PMID:14694045; ISO PMID:21530210
- Cxcr2 (C-X-C motif chemokine receptor 2): IMP PMID:19616545
- Acsbg1 (acyl-CoA synthetase bubblegum family member 1): ISO PMID:17722065
- Mat1a (methionine adenosyltransferase 1A): ISO from CTD PMID:8770875
- Pmp22 (peripheral myelin protein 22): ISO from CTD PMID:20739560

Disease: demyelinating disease
A central nervous system disease that is characterized by damage to the myelin sheath present around nerve axons.
Identifier: DOID:3213
Synonyms: Clinically Isolated CNS Demyelinating Syndrome; demyelinating diseases; Demyelinating Disorder; Demyelinating Disorders; Demyelination; Demyelinations
Parent terms: is a neurodegenerative disease
Child terms with annotated genes: polyradiculoneuropathy (12); central pontine myelinolysis (2); progressive multifocal leukoencephalopathy (1); Demyelinating Autoimmune Diseases, CNS (304); Subacute Combined Degeneration (2); Hereditary Central Nervous System Demyelinating Diseases (55)
